Organism: Homo sapiens
Source: DGIdb

Targets (4):
- CA1 (carbonic anhydrase 1): inhibitor; ChEMBL, GuideToPharmacology, TEND, TTD, TdgClinicalTrial
- CA12 (carbonic anhydrase 12): inhibitor; ChEMBL
- CA2 (carbonic anhydrase 2): inhibitor; ChEMBL, TTD
- CA4 (carbonic anhydrase 4): inhibitor; ChEMBL, GuideToPharmacology

Compound: DICHLORPHENAMIDE
